PMC3436147 F8
Homo sapiens, Enrichr library PFOCR Pathways 2023

Study: PMC3436147
Set type: genes read from a pathway figure of a published paper
Resource: https://pfocr.wikipathways.org/

Genes (9):
- ZAP70 (zeta chain of T cell receptor associated protein kinase 70)
- MBP (myelin basic protein)
- LCK (LCK proto-oncogene, Src family tyrosine kinase)
- BCL10 (BCL10 immune signaling adaptor)
- KCNA3 (potassium voltage-gated channel subfamily A member 3)
- FOXP3 (forkhead box P3)
- CCR7 (C-C motif chemokine receptor 7)
- LAT (linker for activation of T cells)
- CD4 (CD4 molecule)
